Organism: Schizosaccharomyces pombe
Source: Gene Ontology annotations
Aspect: biological process
Evidence codes: IBA biological aspect of ancestor; IC inferred by curator; IEA electronic annotation; IGI genetic interaction; IMP mutant phenotype

Genes annotated directly (8):
- kei1 (inositol phoshorylceramide synthase regulatory subunit Kei1): involved in, IC
- imt1 (inositol phosphorylceramide mannosyltransferase activity Imt1): involved in, IGI with imt2 PMID:20388730; IMP PMID:20388730; IBA
- imt3 (mannosyltransferase Imt3): involved in, IGI with imt1 PMID:20388730; IMP PMID:20388730; IBA; IEA
- scs7 (sphingolipid alpha-hydroxylase): involved in, IMP PMID:20388730
- aur1 (inositol phosphorylceramide synthase Aur1): involved in, IC
- pvg2 (Golgi 4,6-pyruvylated galactose (PvGal) residue biosynthesis protein Pvg2): involved in, IBA
- imt2 (mannosyltransferase Imt2): involved in, IGI with imt1 PMID:20388730; IMP PMID:20388730; IBA; IEA
- sur2 (sphingosine hydroxylase/sphingolipid delta-4 desaturase Sur2): involved in, IMP PMID:20388730

GO term: mannosyl-inositol phosphorylceramide biosynthetic process
The chemical reactions and pathways resulting in the formation of mannosyl-inositol phosphorylceramide, any lipid with a phosphodiester bridge between an inositol residue and the ceramide group which contains a phosphoryl (-P(O)=) groups and a mannose derivative.
Identifier: GO:0051999
Synonyms: mannose inositol phosphoceramide biosynthetic process; mannose-inositol-P-ceramide (MIPC) biosynthetic process; mannosyl-inositol phosphorylceramide anabolism; mannosyl-inositol phosphorylceramide biosynthesis; mannosyl-inositol phosphorylceramide formation; mannosyl-inositol phosphorylceramide synthesis
Parent terms: is a mannosyl-inositol phosphorylceramide metabolic process; is a glycosphingolipid biosynthetic process; is a phospholipid biosynthetic process
